Compound: Ro 25-6981
Species: Homo sapiens
Database: DSigDB
Evidence: PubChem bioassay activity

Targets (1):
- DRD1 (dopamine receptor D1): Potency 14.1254 uM
